# single-stranded RNA binding

Organism: Aspergillus nidulans FGSC A4
Source: Gene Ontology annotations
Aspect: molecular function
Evidence codes: IBA biological aspect of ancestor; IDA direct assay; IEA electronic annotation

Binding to single-stranded RNA.

Genes annotated directly (3):
- ANIA_01521 (DNA-directed RNA polymerase II subunit RPB7): enables, IEA
- ANIA_10200 (rRNA-binding ribosome biosynthesis protein RPF2): enables, IDA PMID:25855814
- dbp7 (putative ATP-dependent RNA helicase): enables, IEA

Genes annotated directly: enables, IBA (4):
- ANIA_01519 (protein rsdA)
- ANIA_05001 (uncharacterized protein)
- ANIA_05111 (putative zinc knuckle domain protein (Byr3))
- gisB (putative zinc knuckle nucleic acid binding protein)

Genes annotated directly: contributes to, IEA (4):
ANIA_00228 spt4 ANIA_06070 ANIA_05992

Further genes annotated to more specific terms (13):
ANIA_07554 pan3 ANIA_06681 ANIA_03919 ANIA_02147 ANIA_10966 LSM3 ANIA_00767 ANIA_07350 ded1 pab1 ANIA_00592 ANIA_01340

Identifier: GO:0003727
Synonyms: ssRNA binding
Parent terms: is a RNA binding
Child terms with annotated genes: poly-pyrimidine tract binding (5); RNA strand annealing activity (2); RNA strand-exchange activity (1); poly-purine tract binding (6)
